# dolichol-linked oligosaccharide biosynthetic process

Organism: Caenorhabditis elegans
Source: Gene Ontology annotations
Aspect: biological process
Evidence codes: IBA biological aspect of ancestor; IEA electronic annotation; ISS sequence or structural similarity

The chemical reactions and pathways resulting in the formation of dolichol-linked oligosaccharide, usually by a stepwise addition of glycosyl chains to endoplasmic reticulum membrane-bound dolichol-P.

Genes annotated directly (8):
- algn-10 (Dol-P-Glc:Glc(2)Man(9)GlcNAc(2)-PP-Dol alpha-1,2-glucosyltransferase): involved in, IEA
- algn-11 (GDP-Man:Man(3)GlcNAc(2)-PP-Dol alpha-1,2-mannosyltransferase): involved in, ISS; IBA
- algn-12 (Dol-P-Man:Man(7)GlcNAc(2)-PP-Dol alpha-1,6-mannosyltransferase): involved in, ISS
- algn-13 (UDP-N-acetylglucosamine transferase subunit ALG13): involved in, IEA
- algn-14 (UDP-N-acetylglucosamine transferase subunit ALG14): involved in, IEA; IBA
- algn-7 (UDP-N-acetylglucosamine--dolichyl-phosphate N-acetylglucosaminephosphotransferase): involved in, IEA
- algn-8 (Dolichyl pyrophosphate Glc1Man9GlcNAc2 alpha-1,3-glucosyltransferase): involved in, ISS; IBA
- rfth-1 (Man(5)GlcNAc(2)-PP-dolichol translocation protein RFT1): involved in, IEA; ISS

Genes annotated directly: involved in, IBA (6):
- algn-2 (Alpha-1,3/1,6-mannosyltransferase ALG2)
- algn-5 (Dolichyl-phosphate beta-glucosyltransferase;dolichyl-phosphate beta-glucosyltransferase)
- algn-6 (putative dolichyl pyrophosphate Man9GlcNAc2 alpha-1,3-glucosyltransferase)
- dpm-1 (Dolichol-phosphate mannosyltransferase subunit 1)
- dpm-3 (putative dolichol-phosphate mannosyltransferase subunit 3)
- srdf-3 (Polyprenal reductase)

Identifier: GO:0006488
Synonyms: dolichol-linked oligosaccharide anabolism; dolichol-linked oligosaccharide biosynthesis; dolichol-linked oligosaccharide formation; dolichol-linked oligosaccharide synthesis; N-linked glycan precursor biosynthesis; N-linked glycan precursor biosynthetic process
Parent terms: is a carbohydrate derivative biosynthetic process; part of protein N-linked glycosylation
